glycogen storage disease  type Ia pathway
Homo sapiens, Rat Genome Database Pathway Ontology annotations

One of the two forms of the type I glycogen storage disease pathway involving glucose-6-phosphate, here due to mutations in glucose-6-phosphatase. It is characterized by the accumulation of glycogen in particular organs and tissues.

Identifier: PW:0001992
Synonyms: glycogen storage disease pathway, type IA
Parent terms: is a glycogen storage disease pathway
Evidence codes: EXP inferred from experiment

Genes annotated directly: EXP from SMPDB (22):
SLC25A11 MDH2 PGAM1 HK2 GAPDH PCK1 TPI1 MPC1 BPGM ENO1 LDHAL6A SLC37A4 SLC2A2 PANK1 ALDOA G6PC1 PGAM2 GPI FBP1 PC PGM1 GALM
